Organism: Homo sapiens
Source: Enrichr library Rummagene signatures
Set type: gene sets mined from supplementary tables of open-access papers
Resource: https://rummagene.com/

Labelled up (713):
H4C2, MT-ND6, GALR2, ZBTB20, HARBI1, MNT, INCA1, TNFRSF10A, GGT3P, SNX11, ZNF718, KLHL28, IFNAR2, LURAP1L, CLDN15, NKPD1, FOXC1, PCDHGA1, PLAGL2, ELL, ABCA3, MLXIP, KLF7, PPP1R18, KBTBD8,
ACAP1, KIF9, SPACDR, TNFRSF10D, ERN1, GGACT, MIDN, FOXD4, F8, ADRA2C, MEF2D, BRD4, RGMB, OAS2, TRIM8, GDF9, TYSND1, TOP3A, NLGN3, OSCP1, SH3GL1, TPRG1L, NUTM2E, TCAP, SYNE1,
MAP1LC3B, GSTO2, TNXB, HEATR4, CATSPER1, MRPL53, LYRM1, ABCD1, RIBC1, RNF149, DNAH12, EGR1, MSC, ALOXE3, OR6C70, PDE4C, VAMP8, SIRT6, GID8, RAB39B, ZFP2, RHOB, LYG1, GGT2P, NABP1,
ARRDC4, ZNF790, ARFIP2, AFTPH, UTS2B, USP53, GBX2, TEP1, TRNP1, STK40, BCL9L, ANKRD31, EFCAB6, ERICH4, FOXO4, ARHGAP4, TNRC6C, FURIN, PCDHGA4, SAMD10, EHD1, PLEKHH1, E2F7, TBC1D13, FRS2,
DYRK1B, LAMB3, ZBTB34, SLC25A32, MAST4, MAP1S, NCDN, TMEM79, DNAI4, MICA, PODNL1, TTN, TCEANC, ZNF333, USF2, UBE2F, ZBTB7A, CD72, GGTLC2, H4C8, NRIP1, GTPBP1, NUTM2F, ACP7, IFIT2,
MAP1LC3B2, KLRD1, CFAP54, BCL7A, SLC6A9, NUTM2B, MEFV, ULK1, SEC16A, AVIL, CREBRF, TCP11L2, PCDHGA6, RNF103, IL12B, RNF4, ADTRP, MIOX, WDR31, IDNK, HIP1R, FOS, GRIN2B, TRAPPC14, BBS12,
PDCD1LG2, RNF170, DLGAP1, ISG20, SHBG, ZNF284, PCDHGA12, TCP11, HIVEP1, MDM2, ANKRD42, GGN, HEPACAM2, LRRC37A, RMND5A, DOT1L, KLHDC3, CLDN1, INTS5, MTHFR, TEPSIN, LEKR1, RNF32, C8G, SLC30A7,
H4C13, ACOT11, CBX6, ITPKC, SZT2, GARIN5A, KMT2D, GGT1, ARID5A, TRIB1, ARSA, THAP2, PPP1R3F, PLCD3, LRRC37A3, SPHK2, SKIL, CLCN2, NEK11, ABCC2, SGK1, ANXA8L1, MICB, ARMH1, SPATA2,
FBRS, ZMAT3, TRMT1, ZNF777, STK35, DCT, BIK, H4C14, GLT8D2, PATL2, ZYX, TBKBP1, FOXD4L1, ANXA8, SERTAD1, RBKS, LRRIQ1, USP36, KLF14, MED26, NIPAL1, ZNF654, NUTM2D, HSF2BP, KPNA4,
CCDC127, WHAMM, HYAL3, PSKH1, CYB5D2, ZNF791, MST1L, ZNF728, ESRP2, JMJD6, ASB3, DYNLRB1, KLHL21, MOCS3, CCDC17, FAM222B, CDNF, LRRC49, CREBBP, DDAH1, OTUD1, WAS, EGR2, PCDHA11, SPRY1,
IFI44, TRIM52, ZNF490, SDHAF2, ZNF221, MIEF2, FOXD4L4, AKAP3, PCDHGB8P, BMPER, CCT6B, GATA6, TNRC18, CDKN1A, ANKRD52, RGS16, ZNF117, SEC24A, ITIH6, FOSB, FOXD4L3, ADM2, CEBPA, ZFP30, AHR,
TMEM250, ZNF398, H4C9, PCDHGA5, CHURC1, NEK8, GATA3, AMMECR1L, TBC1D17, CLDN9, CEBPB, ZNF90, KRCC1, ITGAM, ARHGEF33, CERCAM, SERP1, IRGQ, TMEM254, CCNJ, GADD45B, GBP5, NGFR, VXN, PRR14,
COLGALT2, BCL2L11, GGTLC1, ZNF880, FOXG1, FCGBP, CLBA1, NMB, CLCF1, RNPEPL1, MRPS17, NATD1, CHMP1B, CCDC121, TOLLIP, IRF1, JUNB, DENND6B, CCDC157, KLF10, LACC1, CYB561A3, JCHAIN, ZIC5, HSD17B10,
DNAL4, PCDHB11, NUTM2A, MYO18B, KLHL15, SALL3, HBEGF, PCED1B, FAM227A, IGFALS, FSCN2, CFAP43, PBLD, DNASE1, ACTN2, H4C12, ZMAT1, IRAK3, ANKRD34A, STX1A, TNFAIP3, H4C1, CCDC122, ZCCHC2, COL24A1,
SMAD7, ZNF319, TMEM232, BATF2, KCNH3, TST, MED19, CPTP, TMEM267, ZNF595, CREB5, OAZ3, RTL5, MTCP1, VMO1, WARS1, UNC13D, TULP2, FAM43A, DGCR2, GRIK5, ZNF607, NEK9, DDA1, CBLN3,
MAP3K10, PCDHGB2, ROBO4, LATS2, CLDN16, HLX, PIGQ, FBXO32, DPM3, PPIL6, NR4A3, DUSP3, CNBD2, POLG, PROCA1, TOMM34, SMPD1, AHNAK2, MAP2K7, PCDHGA7, FBXO48, ZNF436, PLEKHN1, NIPAL2, DNAJC30,
DCAF10, XXYLT1, SATB1, DGKE, TIPARP, BTG1, FOXP4, PYCR3, NFKBIA, PLEKHM1, MST1, CDK17, MEGF8, PRKAB2, TNFRSF10B, FBXL18, TCTA, CSRNP1, ZNF471, RYBP, ARHGEF37, FOXD4L6, PHETA2, ACHE, LRRC37B,
TSC22D1, RHCE, H4C3, ZNF697, GTF2IRD2, ID2, SPEN, CCNE1, BROX, JAG1, ATF3, ECE2, ARID3B, MAP2K3, DDX60, TNNC1, PIWIL4, RFTN2, SPRYD3, CLDN6, FAM53A, TMED4, CDC14A, ZFP41, LCA5L,
GABBR2, ZNHIT2, TRIM56, RIOK3, WDR72, GLB1L, SNAI2, ULBP1, PEX6, STC2, PCDHGB5, CEACAM19, DNAAF8, SESN2, SLC36A1, NOXRED1, RSPH3, NR1D1, ATG9A, PIGV, SNAP23, RETREG3, SLC16A6, ZNF732, COPZ2,
GOLT1A, TNFRSF10C, CD109, ARRDC3, ZNF136, ZC3H6, NR2F2, SDCBP2, LRRC37A2, ZNF469, TTC21A, RUNX1, MEIG1, JUN, HEY1, NFATC2, DYRK2, TNXA, WASL, ZNF383, ZNF687, HOMEZ, TMEM150A, KDM7A, DUSP8,
WHR1, LMLN, AKNA, H4C6, SP8, CPEB3, MYOM1, CHIC2, SLC10A3, ALG9, MEX3C, H4C16, EVI5L, UBN2, IFITM10, B3GALNT2, RHD, COL7A1, HEBP1, FRMD8, TSACC, RNF148, DNAH6, LDB3, PLA2G4C,
IFI44L, TEX22, IL6R, FAM117B, SPSB3, IL23A, NAT9, ARHGAP1, TAPBP, ATG4D, UPF1, KDM6A, SETD1B, AP5B1, ELOVL1, MAFF, LRRC75A, SP2, FOXO3, RPL3L, RNF24, LIF, LPXN, MTTP, PCDHGB1,
WIZ, ARMC12, PCDHB12, PXDC1, ROM1, PJVK, TRAPPC6B, BBC3, CYSRT1, BLCAP, ZNF583, ARHGAP9, TOM1, COX16, IQCN, KLF4, SPACA9, PXT1, CFAP58, BTK, ATG2A, SLFN5, NUTM2G, ZBTB45, CCDC71L,
HOXA1, SETD5, SMCR8, RAB30, MAPK8IP3, TMEM158, MAFG, ART4, LTBP3, H4C15, GBA2, NANOS1, MED16, NELFA, CD22, ZNF716, JMY, KDM6B, NPTXR, BRAP, NOG, ZNF451, H6PD, WDR37, SKI,
ZNF317, SUPT5H, H4C5, VIP, PROSER2, CRELD1, ZFAND3, PIH1D2, MKX, PMAIP1, MED10, CATSPERG, H4C4, ZNFX1, GET4, KCNJ14, TSSK6, MSH4, SCN3A, DNASE1L1, ZSCAN22, MAGEH1, FRMD8P1, CGREF1, GPANK1,
SLC6A13, CCDC85B, GRPR, LHX1, ABHD14B, SH2D6, NKIRAS1, BRD1, DHRS2, GLIS2, ARHGAP32, CYLD, KLF3, DPH2, AOC2, SPTBN5, ADAM8, GTF2IRD2B, SLC25A45, TNFSF8, ULBP3, LEAP2, ALS2CL, EP300, SLC43A2,
NFKBIZ, NUDT19, ZNF726, WT1, DUSP2, ZNF708, MTF1, RTL6, GGTLC3, NKIRAS2, GPR75-ASB3, HSPA1L, CELSR3, PORCN, RELL1, MAFK, DLX2, SLC3A2, MADCAM1, EIF4EBP2, VWF, ADSS1, ZSWIM8, MAML1, RELB,
H4C11, NOCT, BTG2, ABCC9, MXD1, DNAJB2, ENO3, FOXD4L5, DUSP10, ITGB6, USP40, ERRFI1, TADA2B, FAM89B, IFIH1, ALKBH5, CLCN7, ORMDL2, BRICD5, CAPN15, CPEB2, ZNF524, BCDIN3D, CHMP4C, HIPK3,
TRAF1, SLC7A7, ULBP2, BEST1, PLB1, TIGD5, AMMECR1, HIVEP2, SEC31B, MARCKSL1, FAM174B, ZSWIM4, R3HCC1L

Set: PMC8630011-41420 2021 761 MOESM3 ESM.xlsx-up Genes In shSFTA1P-1-gene
Study: PMC8630011
